Organism: Homo sapiens
Source: Orphanet rare diseases and associated genes

Associated genes (2):
- LMBR1 (limb development membrane protein 1): disease-causing germline mutation(s), PMID:26394607
- SHH (sonic hedgehog signaling molecule): disease-causing germline mutation(s), PMID:26394607

Disease: Isolated radial hemimelia
A rare congenital limb malformation characterized by partial or total absence of the radius.
Identifier: ORPHA:93321
Parent terms: is a Non-syndromic hemimelia
